CD4 T cells, Breast
Mus musculus, singleCellBase

Papers: A bioorthogonal system reveals antitumour immune function of pyroptosis
Tissue: Breast

Markers, PMID 32188939 (3):
- Cd3d (CD3 antigen, delta polypeptide)
- Icos (inducible T cell co-stimulator)
- Cd4 (CD4 antigen)
